Primary central nervous system lymphomas
Homo sapiens, miEAA, MNDR precursor

microRNAs (18):
hsa-mir-145, hsa-mir-146b, hsa-mir-148a, hsa-mir-155, hsa-mir-17, hsa-mir-193b, hsa-mir-20a, hsa-mir-20b, hsa-mir-21, hsa-mir-214, hsa-mir-26b, hsa-mir-27b, hsa-mir-296, hsa-mir-29c, hsa-mir-30b, hsa-mir-340, hsa-mir-361, hsa-mir-432
